Organism: Homo sapiens
Source: DisGeNET, curated associations
Class: Disease or Syndrome

Associated genes (7):
- INS (insulin): score 1.00; CTD, GENOMICS_ENGLAND, ORPHANET, UNIPROT; 6 papers
- KCNJ11 (potassium inwardly rectifying channel subfamily J member 11): score 1.00; CTD, GENOMICS_ENGLAND, ORPHANET, UNIPROT; 19 papers
- GCK (glucokinase): score 0.80; CTD, GENOMICS_ENGLAND, ORPHANET, UNIPROT; 4 papers
- ABCC8 (ATP binding cassette subfamily C member 8): score 0.80; CTD, GENOMICS_ENGLAND, ORPHANET, UNIPROT; 7 papers
- PDX1 (pancreatic and duodenal homeobox 1): score 0.61; CTD, ORPHANET; 1 papers
- STAT3 (signal transducer and activator of transcription 3): score 0.30; ORPHANET; 1 papers
- HNF1B (HNF1 homeobox B): score 0.30; GENOMICS_ENGLAND; 1 papers

Disease: DIABETES MELLITUS, PERMANENT NEONATAL
UMLS: C1833104
